Organism: Homo sapiens
Source: Harmonizome
Gene-phenotype associations sourced from curated repositories, GWAS catalogues, animal models and the scientific literature

Cullen'S Sign: FSHR
Distal Acroosteolysis: LMNA
Brain Death: HMOX1, ICAM1, INHBB, MAP2K4, MAP2K6
Symblepharon: FERMT1
  A partial or complete adhesion of the palpebral conjunctiva of the eyelid to the bulbar conjunctiva of the eyeball. (Human Phenotype Ontology, HP_0430007)
Intestinal Fistula: ARG1, B3GLCT
  An abnormal connection between the gut and another hollow organ, such as the bladder, urethra, vagina, or other regions of the gastrointestinal tract. (Human Phenotype Ontology, HP_0100819)
Panic Symptoms: AVP, GRM2, IL6, LEP, PTK7, SLC6A1
Throbbing Headache: CSF3, GNRH1, IFNA2, IL6, OXT
Vascular Remodeling: ACVRL1, AGT, CXCR2
Intestinal Edema: F12, SERPING1
  Accumulation of cell free, noninflammatony fluid within the wall of the intestinal tract producing uniform thickening of the mucosal folds. (Human Phenotype Ontology, HP_0005225)
Fat Intolerance: APOB, SREBF2
Feeling Tense: EIF3B
Progressive Hyperpigmentation: KITLG
Distributive Shock: AGT, AGTR2, AVP
Premenstrual Symptom: PRB1
Cerebellar Calcifications: ERCC6
Tic, Transient: SNAP25
Leukoencephalopathy: CLCN2
  This term describes abnormality of the white matter of the cerebrum resulting from damage to the myelin sheaths of nerve cells. (Human Phenotype Ontology, HP_0002352)
Neck Stiffness: COL2A1, DKK1, NDE1, NEK9, PPP6R2
Peripartum Cardiomyopathy: AKAP13, STAT3
Breakthrough Pain: IL1A, INSRR, OPRM1, TRPV1
Broad Ischia: COL11A1, LIFR
  Increased width of the ischium, which forms the lower and back part of the hip bone. (Human Phenotype Ontology, HP_0100865)
Palmar Hyperhidrosis: COL17A1, ITGB4, LAMA3, LAMB3, LAMC2
Hip Stiff: PLA2G6
Pilonidal Cyst: WNT7A
Lumbar Hypertrichosis: UBE2A
Viral Hepatitis: CIITA, RFX5, RFXANK, RFXAP
  A hepatitis that involves viral infection causing inflammation of the liver. (Human Disease Ontology, DOID_1884)
Myopathy: MTMR14
  A muscular disease in which the muscle fibers do not function resulting in muscular weakness. (Experimental Factor Ontology, EFO_0004145)
Foveal Atrophy: ABCA4, PLXNA2
Gastrointestinal Irritation: PDE5A, PTGS2, TPMT
Gait Deviation: F11, PTCRA

Collection: DisGeNET Gene-Phenotype Associations
